Organism: Homo sapiens
Source: Enrichr library ARCHS4 TFs Coexp
Set type: genes whose expression correlates most with the named gene across public RNA-seq samples
Resource: http://amp.pharm.mssm.edu/archs4

Genes (299):
AC006116.13, AC009336.19, AC012501.3, AC073415.2, AC078899.1, ACTG1, ADAM23, ADAMTS12, ADAMTS9, ADH5P4, AGPS, AL355480.3, ALPK2, ALX4, AMOTL1, ANAPC10P1, ANAPC4, ANKRD50, ARHGAP19-SLIT1, ARHGAP24, ARHGAP42, ARHGAP5, ARL4A, ARSL, ATP6V1G1P7,
B4GALT4, BMPR2, BNC2, BNIP3P9, BRD3, C1orf198, CALD1, CALU, CAMK2D, CAMKMT, CCDC117, CCDC141, CCKBR, CCNA2, CCNB2, CCND1, CCNG1, CDC20P1, CDC25C, CDH11, CDH2, CER1, CFAP46, CFL2, CIAPIN1,
CIB3, CNKSR2, CNN3, CNTN5, COL3A1, COL4A5, COL5A2, COPS2, COQ9, CTD-2207L17.1, CTD-2331H12.8, CTNNA1, CTSV, CUL4A, CYP26A1, CYYR1, DCAF13P1, DCAF13P3, DCT, DDR2, DGKI, DIABLO, DIRC3, DKK2, DLC1,
DLG1, DOCK1, DPY19L2P1, DSTN, DYNC2H1, EDNRA, EFCC1, EIF2S3, EIF4A3, ERBB4, ERI3, FAM184A, FBN2, FDPSP7, FERMT2, FLRT2, FOCAD, FRAS1, FREM1, FRZB, FZD1, FZD5, GFPT2, GNG12, GPX8,
GRPR, GXYLT1, GYG2, HACD3, HMGA1P2, HMGB1P7, HOXA1, HOXB1, HOXD1, HOXD10, HOXD4, HSPA8P7, IDH1, IGDCC4, IGLV5-52, ITSN1, JCAD, KANK4, KCNH1, KIRREL1, KPNA1, KRT18P11, KRT8P34, LAMA4, LAMB1,
LAMC1, LDB2, LEFTY2, LGR4, LIN28A, LPAR1, LUM, LYPD6B, MAGEB17, MANBAL, MCC, MCRS1, MEOX2, MEST, MFAP2, MID1, MIPEP, MKLN1, MORF4L1, MORF4L2, MPDZ, MSMO1, MTG1, MTHFD1P1, MUSK,
MYH10, MYO1H, NCKAP1, NDUFA9P1, NEBL, NEK3, NF2, NGLY1, NPR2, NRBP1, NRP2, NUDT10, NUDT4, NUP93, NXNL1, OACYLP, OR2W6P, OR52H1, OSTC, P3H2, P4HA1, PALLD, PARVA, PCDH10, PCDH7,
PCDHGB4, PEX1, PGM3, PHLDB2, PIR, PITX2, PLOD2, POSTN, PRKAB2, PRKG1, PSMB1, PSMB5, PSMC4, PSMD10, PSME3, PTGR1, PTPN13, PTPN14, PTPRM, RAB23, RAI14, RANBP3L, RGS8, RHOBTB3, RMND1,
RNF152, ROBO1, RP11-1281K21.1, RP11-139K1.2, RP11-144C15.1, RP11-320P11.1, RP11-337A23.5, RP11-339B21.8, RP11-404P21.9, RP11-449H3.2, RP11-478C6.5, RP11-480I12.9, RP11-553D4.2, RP11-637O19.3, RP11-65E22.2, RP11-758I14.3, RP11-93M12.1, RP3-405J10.2, RPL19P14, RPS2P41, RPSAP45, RUVBL1, RXRG, RYR2, SALL4,
SAR1A, SASH1, SEC24A, SEMA3D, SEMA3E, SEMA5A, SEPTIN11, SERPINE3, SERTAD4, SESN3, SIGLECL1, SIX1, SLC2A3, SLC8A1, SMARCA1, SMS, SNAI2, SNHG33, SNX6P1, SPARC, SPATA31F3, SPDL1, SPIN1, ST6GALNAC3, STARD13,
SYCP1, TAGLN, TANC1, TAS2R50, TEAD1, TECRL, TGFB2, THAP1, TJP1, TLN2, TMEM98, TMTC2, TNFRSF19, TNPO1, TOX4P1, TPI1, TPM1, TRABD2B, TRO, TRPC4, TSC1, TSPAN9, TUB, TUBB2BP1, TUBB4AP1,
TUBB8P2, TXNRD2, UBA3, UNC5C, USP22, USP45, VCAN, VPS33A, WASF1, WDR72, WDR77, WWTR1, XRRA1, YWHAZ, Z83313.1, ZBTB24, ZFYVE9, ZHX1, ZNF211, ZNF423, ZNF473, ZNF571, ZNF823, ZWINT

Gene list: RARB human tf ARCHS4 coexpression
